Set: PMC8905236-mmc2.xlsx-Table S9-Table S9 Differentially Regulated Genes In SPI1 High Vs Low Group In TCGA GBM Dataset SPI1
Species: Homo sapiens
Database: Enrichr library Rummagene transcription factors
Study: PMC8905236
Set type: gene sets mined from supplementary tables of open-access papers
Resource: https://rummagene.com/

Genes (321):
LUM, CEBPA, S100A4, UCP2, FYB1, STEAP3, PLEK, TTK, COPZ2, TLR5, LTBP2, LOX, MNDA, FCGR2A, MS4A4A, PTX3, SERPINB1, RGS1, SLC15A3, RBM47, CLEC5A, CD48, IGFBP6, CTSH, TDO2,
C5AR1, PLBD1, LYVE1, CYBA, CD163, IFI30, RCAN1, LEFTY2, STOM, TBXAS1, PBK, DDR2, LPXN, LILRA3, LYZ, C1R, MBP, TLR2, IBSP, COLEC12, MGP, SLC7A7, RHOG, SERPINA3, LILRA1,
PLA2G2A, SERPINE1, CD33, DSE, CSF2RB, HPR, HPGDS, SH2B3, LY96, RARRES2, IL1B, F13A1, CASP1, C1S, VAMP8, TMEM176B, APOD, AQP1, GPR65, C1QB, CTSD, VCAM1, CCL4, EMP3, SYNGR2,
SAMSN1, DPYD, NPC2, DEPP1, PAMR1, TMEM140, SLN, OLFML3, PLTP, BLNK, C1RL, MX1, ENPP2, VSIG4, LST1, PLAU, APLNR, CXCR4, TOX3, TLR7, TMEM176A, ABCA1, DOCK2, ARPC1B, BCL2A1,
EPB41L3, LGALS9C, NCF4, MYL9, PTPN6, PTPRC, NCF2, CYBB, DKK1, LILRA4, MVP, S100A8, ARHGAP15, TIMP1, SQOR, THBD, PTGDS, GBP1, ICAM1, CD93, CD44, ADGRE2, FPR1, NAMPT, ADAP2,
SLA, C2, MYO1F, PLCG2, SLCO2B1, LILRB2, HP, FCGRT, LILRA2, ITGB2, HAMP, P2RY13, ACSL1, MOXD1, PROS1, FCGR2B, FCGR3B, GYPC, NCKAP1L, EFEMP1, KCTD12, MRC1, MAN1C1, PLA2G5, CSTA,
LYN, AQP9, LILRA6, CX3CR1, NPL, TLN1, LY75-CD302, COL3A1, LCP1, GFPT2, CD68, NNMT, MAFB, FBLN5, C3, TM6SF1, BIN2, LMO2, RNASE2, GBP3, C1QA, CPVL, IL4R, AIF1, CXCL14,
CDK1, TNFSF13, SYNPO, LILRB1, ABCA8, LGALS9B, TREM2, APOC2, GPNMB, GBP2, CD69, TYROBP, MAOB, FUCA1, S100A11, CFD, ADGRE5, TPP1, LAIR1, ABCC3, SERPING1, FCGR3A, CSF1R, ANXA1, IER3,
LAIR2, GMFG, SNX10, CD74, MYLK, CCL2, GPX3, GLIPR1, CTSC, LGALS9, A2M, IGSF6, CORO1A, CCL4L2, RCAN2, SPI1, ZFP36, GAP43, CCL4L1, HCLS1, SIGLEC6, NIBAN1, PADI2, RNASET2, FCGBP,
CCR5, SOD2, LHFPL2, LY86, CD302, CHI3L1, PYHIN1, OLFML2B, MS4A4E, CAPG, STAB1, FCER1G, SH3TC1, GIMAP4, KCNMB1, LAPTM5, IL18, ARHGDIB, CD37, CYTIP, FGL2, CTSS, SRGN, EVI2B, MS4A6E,
HCK, AOAH, FOLR2, SLC31A2, THEMIS2, RARRES1, APOC1, SELL, GIMAP6, TREM1, SLC2A5, LTF, DAB2, FGR, PYCARD, TAGLN, RNASE6, IRF8, EPHX1, FOLR3, COL6A3, GPR183, HMOX1, SASH3, CD24,
CCR1, SLAMF8, CH25H, SERPINF1, CD53, SERPINA1, CYP1B1, C3AR1, LY75, PLAUR, FCGR2C, CXCL10, ALOX5AP, S100A9, RNASE3, SPP1, COL1A2, ADORA3, CD14, LILRB5, CEBPD, CD86, TLR1, MX2, RGS2,
IL13RA2, MS4A6A, CRYAB, PDPN, EVI2A, CFI, SLPI, LCP2, PLEKHO2, DCX, PTGS1, CLEC7A, TFEC, TNFRSF1B, OLR1, TGFBI, BHLHE41, IL10RA, GNG4, TOP2A, FXYD5
